cd200
Homo sapiens, Harmonizome dataset GeneRIF Biological Term Annotations

CD200 molecule. The protein encoded by this gene is a type-1 membrane glycoprotein, which contains two immunoglobulin domains, and thus belongs to the immunoglobulin superfamily. Studies of the related genes in mouse and rat suggest that this gene may regulate myeloid cell activity and delivers an inhibitory signal for the macrophage lineage in diverse tissues. Multiple alternatively spliced transcript variants that encode different isoforms have been found for this gene. [provided by RefSeq, Jul 2008] (NCBI Entrez Gene Database, 4345)

Set type: biological term
Association: gene-biological term associations from literature-supported statements describing functions of genes
Measurement: association by literature curation

Genes (17):
- ADIPOQ (adiponectin, C1Q and collagen domain containing)
- BRAF (B-Raf proto-oncogene, serine/threonine kinase)
- C3 (complement C3)
- CCL2 (C-C motif chemokine ligand 2)
- CD14 (CD14 molecule)
- CD200 (CD200 molecule)
- CD200R1 (CD200 receptor 1)
- CD36 (CD36 molecule (CD36 blood group))
- CD47 (CD47 molecule)
- CX3CR1 (C-X3-C motif chemokine receptor 1)
- FMOD (fibromodulin)
- IFNG (interferon gamma)
- ITGB2 (integrin subunit beta 2)
- NRAS (NRAS proto-oncogene, GTPase)
- PTPRC (protein tyrosine phosphatase receptor type C)
- TLR2 (toll like receptor 2)
- TNF (tumor necrosis factor)
